Glomerulopathy Assessment
Homo sapiens, DisGeNET, curated associations

UMLS: C4521256
Class: Diagnostic Procedure

Associated genes (23):
- LMX1B (LIM homeobox transcription factor 1 beta): score 0.40; GENOMICS_ENGLAND; 0 papers
- WT1 (WT1 transcription factor): score 0.40; GENOMICS_ENGLAND; 0 papers
- SMARCAL1 (SNF2 related chromatin remodeling annealing helicase 1): score 0.40; GENOMICS_ENGLAND; 0 papers
- APOA1 (apolipoprotein A1): score 0.30; GENOMICS_ENGLAND; 0 papers
- CDKN1C (cyclin dependent kinase inhibitor 1C): score 0.30; GENOMICS_ENGLAND; 0 papers
- CLCN5 (Cl-/H+ antiporter 5): score 0.30; GENOMICS_ENGLAND; 0 papers
- COL4A3 (collagen type IV alpha 3 chain): score 0.30; GENOMICS_ENGLAND; 0 papers
- COL4A4 (collagen type IV alpha 4 chain): score 0.30; GENOMICS_ENGLAND; 0 papers
- COL4A5 (collagen type IV alpha 5 chain): score 0.30; GENOMICS_ENGLAND; 0 papers
- CREBBP (CREB binding lysine acetyltransferase): score 0.30; GENOMICS_ENGLAND; 0 papers
- ANOS1 (anosmin 1): score 0.30; GENOMICS_ENGLAND; 0 papers
- KRAS (KRas proto-oncogene, GTPase): score 0.30; GENOMICS_ENGLAND; 0 papers
- NPHS1 (NPHS1 adhesion molecule, nephrin): score 0.30; GENOMICS_ENGLAND; 0 papers
- PAX2 (paired box 2): score 0.30; GENOMICS_ENGLAND; 0 papers
- SALL1 (spalt like transcription factor 1): score 0.30; GENOMICS_ENGLAND; 0 papers
- SLC12A3 (solute carrier family 12 member 3): score 0.30; GENOMICS_ENGLAND; 0 papers
- TRPC6 (transient receptor potential cation channel subfamily C member 6): score 0.30; GENOMICS_ENGLAND; 0 papers
- UMOD (uromodulin): score 0.30; GENOMICS_ENGLAND; 0 papers
- NPHS2 (NPHS2 stomatin family member, podocin): score 0.30; GENOMICS_ENGLAND; 0 papers
- NPHP3 (nephrocystin 3): score 0.30; GENOMICS_ENGLAND; 0 papers
- PLCE1 (phospholipase C epsilon 1): score 0.30; GENOMICS_ENGLAND; 0 papers
- INF2 (inverted formin 2): score 0.30; GENOMICS_ENGLAND; 0 papers
- CRB2 (crumbs cell polarity complex component 2): score 0.30; GENOMICS_ENGLAND; 0 papers
